Organism: Mus musculus
Source: TFLink, small- and large-scale evidence

Targets (5):
Cd5l, Fcer2a, Fcgr2b, Mmp12, Nfkb1

Transcription factor: Spic (Spi-C transcription factor (Spi-1/PU.1 related))
